# Human bocavirus NS1 (gene: NS1)

Organism: Homo sapiens
Source: Enrichr library Virus-Host PPI P-HIPSTer 2020
Set type: human proteins that interact, or are predicted to interact, with a virus or viral protein
Resource: http://phipster.org/

Genes (20):
ESR1, YWHAG, CDK2, BRCA1, SFN, TRIB3, TERF1, ATM, CSNK2A1, SRC, STAT1, TERF2, ITGA4, YWHAQ, YWHAZ, GRB2, YWHAH, VCP, YWHAE, YWHAB
